Organism: Xenopus laevis
Source: Gene Ontology annotations
Aspect: molecular function
Evidence codes: IEA electronic annotation

Genes annotated directly: enables, IEA (20):
hbg2.L cyp2a6.13.L hba4.S adgb.L hbe1.L hbd.S hba-l5.L hba3.L hba2.L hbg2.S hbz.L hba1.S cygb.L cyp2a6.11.L cygb.S XB5745823.L hba1.L gby.L hbg1.L ngb.L

GO term: oxygen binding
Binding to oxygen (O2).
Identifier: GO:0019825
Parent terms: is a small molecule binding
